Gene-disease associations from all sources, text mining included, DisGeNET
Organism: Homo sapiens

Stenosis of bronchus: IL6
Stenosis of cervix: CSF2, LAMC2
Stenosis of intestine: NOD2, CAMP, CX3CR1, FPR2, IL23R
Stenosis of middle cerebral artery: MMP3, REN
Stenosis of retinal artery: APLN
Stenosis of the medullary cavity of the long bones: MTAP, TBCE, FAM111A
Stenosis, Pulmonary Vein: NTRK1, PVR
Stenotrophomonas maltophilia bacteremia: ALB, CRP
Stereotyped behavior (Psychiatry): DRD3, GFAP, IGFALS, SOD1, CLSTN2
Stereotypical body rocking: AFF2, CDKL5, KIF15
Sterile keratitis: IL12B
Sterility, Reproductive: LEPR, PTGER2, KL, EHMT2, TTC19
Sternal cleft: RPS6KA3, DACT1
Sternal punctate calcifications: LBR
Sternocleidomastoid amyotrophy: TRNE, NEB, RYR1
Steroid Refractory Graft Versus Host Disease: IL2, JAK1, PPP1R2C
Steroid diabetes: HSP90AA1, HDAC6
Steroid withdrawal syndrome: IL6
Steroidogenic Acute Regulatory Protein Deficiency: CYP11A1, STAR
Stickler Syndrome, Type I, Nonsyndromic Ocular: COL2A1
Stickler syndrome, type 3: COL11A2, COL2A1
Stiff Skin Syndrome: FBN1
Stiff interphalangeal joints: RECQL4
Stiff limbs: SOD1
Still's disease with juvenile onset and/or adult onset: IL1A, IL1B, ERBB2, HLA-B
Stimulant abuse: ACACA, CDH13, BMS1
Stimulant dependence: COMT
Stinging Sensation: TAZ
Stinging of skin: TRPV1
Stippled calcification in carpal bones: EBP
Stippled calcification proximal humeral epiphyses: GNPAT
Stippled chondral calcification: PEX2, PEX5
Stippling of the epiphysis of the distal phalanx of the thumb: BMPR1B, GDF5
Stocco dos Santos syndrome: SHROOM4
Stomach Diverticulum: RNF43
Stomach fullness: TRPV1, SYMPK, ZBTB22
Stomatitis, Denture: BCR, IL6, TNF, GFM1
Stomatognathic Diseases: FGF3, FADD
Stomatognathic System Abnormalities: RUNX2
Storiform collagenoma: CD34, PTEN
